microRNA set: protein antigen binding (GO:1990405)
Species: Mus musculus
Database: miEAA, GO Annotations indirect mature

microRNAs (25):
mmu-let-7b-5p, mmu-let-7e-5p, mmu-miR-125a-5p, mmu-miR-132-3p, mmu-miR-139-5p, mmu-miR-17-5p, mmu-miR-181a-5p, mmu-miR-1912-3p, mmu-miR-1934-5p, mmu-miR-203-3p, mmu-miR-20a-5p, mmu-miR-212-5p, mmu-miR-26a-5p, mmu-miR-301b-3p, mmu-miR-3108-5p, mmu-miR-337-3p, mmu-miR-338-5p, mmu-miR-344d-3p, mmu-miR-344e-3p, mmu-miR-410-3p, mmu-miR-5135, mmu-miR-590-3p, mmu-miR-706, mmu-miR-758-3p, mmu-miR-9-5p
